GO term: pexophagy
Species: Caenorhabditis elegans
Database: Gene Ontology annotations
Description: The selective autophagy process in which a peroxisome is degraded by macroautophagy.
Identifier: GO:0000425
Synonyms: macropexophagy
Parent terms: is a macroautophagy; is a autophagy of peroxisome
Aspect: biological process
Evidence codes: IBA biological aspect of ancestor

Genes annotated directly: involved in, IBA (6):
atg-18, epg-6, vps-34, epg-7, atg-2, vps-15
